# PENTOXIFYLLINE

Organism: Homo sapiens
Source: Probes & Drugs

Targets (40):
- ACHE (acetylcholinesterase (Yt blood group)): biochemical pActivity 5.18
- ADORA1 (adenosine A1 receptor): antagonist
- ADORA2A (adenosine A2a receptor): antagonist; drug target
- ADORA2B (adenosine A2b receptor): antagonist; biochemical pActivity 5.29; cellular pActivity 5.29
- CHIB1: biochemical pActivity 4.36
- CHIT1 (chitinase 1): biochemical pActivity 4.01
- CHRM1 (cholinergic receptor muscarinic 1): biochemical pActivity 7.15
- CYP1A2 (cytochrome P450 family 1 subfamily A member 2): biochemical pActivity 4.9
- IMPA1 (inositol monophosphatase 1): biochemical pActivity 7.6
- LMNA (lamin A/C): biochemical pActivity 5.25
- NFKB1 (nuclear factor kappa B subunit 1): biochemical pActivity 4.55
- NFO: biochemical pActivity 4.3
- NT5E (5'-nucleotidase ecto): inhibitor
- PDE10A (phosphodiesterase 10A): inhibitor; drug target
- PDE1A (phosphodiesterase 1A): inhibitor; drug target
- PDE1B (phosphodiesterase 1B): inhibitor; drug target
- PDE1C (phosphodiesterase 1C): inhibitor; drug target
- PDE2A (phosphodiesterase 2A): inhibitor; drug target
- PDE3A (phosphodiesterase 3A): inhibitor; drug target
- PDE3B (phosphodiesterase 3B): inhibitor; drug target
- PDE4A (phosphodiesterase 4A): biochemical pActivity 4.42
- PDE4B (phosphodiesterase 4B): biochemical pActivity 4.42
- PDE4C (phosphodiesterase 4C): biochemical pActivity 4.42
- PDE4D (phosphodiesterase 4D): biochemical pActivity 4.42
- PDE5A (phosphodiesterase 5A): inhibitor; drug target
- PDE6A (phosphodiesterase 6A): inhibitor; drug target
- PDE6B (phosphodiesterase 6B): inhibitor; drug target
- PDE6C (phosphodiesterase 6C): inhibitor; drug target
- PDE6D (phosphodiesterase 6D): inhibitor; drug target
- PDE6G (phosphodiesterase 6G): inhibitor; drug target
- PDE6H (phosphodiesterase 6H): inhibitor; drug target
- PDE7A (phosphodiesterase 7A): inhibitor; drug target
- PDE7B (phosphodiesterase 7B): inhibitor; drug target
- PDE8A (phosphodiesterase 8A): inhibitor; drug target
- PDE8B (phosphodiesterase 8B): inhibitor; drug target
- PDE9A (phosphodiesterase 9A): inhibitor; drug target
- PMP22 (peripheral myelin protein 22): biochemical pActivity 4.07
- RXFP1 (relaxin family peptide receptor 1): biochemical pActivity 4.78
- TNF (tumor necrosis factor): other; biochemical pActivity 4.07
- TSHR (thyroid stimulating hormone receptor): biochemical pActivity 4.65
